GO term: telomeric 3' overhang formation
Species: Saccharomyces cerevisiae S288C
Database: Gene Ontology annotations
Description: The formation of the single stranded telomeric 3' overhang, a conserved feature that ranges in length from 12 nt in budding yeast to approximately 500 nt in humans.
Identifier: GO:0031860
Synonyms: telomere 3'-end processing
Parent terms: is a DNA strand elongation; part of telomere capping
Aspect: biological process
Evidence codes: IGI genetic interaction; IMP mutant phenotype

Genes annotated directly (3):
- EXO1 (Rad2 family nuclease EXO1): involved in, IGI with CDC13 PMID:20808892
- SAE2 (ssDNA endodeoxyribonuclease SAE2): involved in, IMP PMID:19595717
- SGS1 (ATP-dependent DNA helicase SGS1): involved in, IGI with SAE2 PMID:19595717; IGI with CDC13 PMID:20808892
